Gene list: Nicotinamide ribotide
Species: Homo sapiens
Database: Harmonizome dataset HMDB Metabolites of Enzymes
Link: http://www.hmdb.ca/metabolites/HMDB00229
Set type: metabolite
Association: protein-metabolite associations by manual literature curation
Measurement: association by literature curation

Genes (12):
NT5C1B, ENPP3, NT5C3A, NT5C1A, NMNAT1, NUDT12, NT5C, NMNAT2, NMNAT3, NT5M, NAMPT, ENPP1
